ovarian papillary serous carcinoma
Homo sapiens, DisGeNET, all sources

UMLS: C4733227
Class: Neoplastic Process

Score below 0.1, mostly text-mined (9):
- ATF3 (activating transcription factor 3)
- ERBB2 (erb-b2 receptor tyrosine kinase 2)
- MYC (MYC proto-oncogene, bHLH transcription factor)
- PRKCD (protein kinase C delta)
- TP53 (tumor protein p53)
- MIR224 (microRNA 224)
- MIR30A (microRNA 30a)
- MIR30E (microRNA 30e)
- MIR505 (microRNA 505)
